Compound: 4-Chloro-3-methylphenol
Species: Homo sapiens
Database: DSigDB
Evidence: text mining of abstracts

Genes named with it (1):
- RYR1 (ryanodine receptor 1): PMID 19716384, 22249494, 21881589, 20959112, 23035052, 23035052
